Rsbn1
Mus musculus, miEAA, NPInter mature

microRNAs (9):
mmu-miR-582-3p, mmu-miR-6240, mmu-miR-693-3p, mmu-miR-669k-3p, mmu-miR-669h-3p, mmu-miR-543-3p, mmu-miR-883b-3p, mmu-miR-153-3p, mmu-miR-708-3p
